Organism: Sus scrofa
Source: Gene Ontology annotations
Aspect: biological process
Evidence codes: IEA electronic annotation; ISS sequence or structural similarity

Genes annotated directly (1):
- ATM (ATM serine/threonine kinase): involved in, IEA; ISS

Genes annotated directly: involved in, IEA (11):
- ABL1 (ABL proto-oncogene 1, non-receptor tyrosine kinase)
- CASP9 (caspase 9)
- CHEK1 (checkpoint kinase 1)
- CRY1 (cryptochrome circadian regulator 1)
- FBXO31 (F-box protein 31)
- GADD45A (growth arrest and DNA damage inducible alpha)
- MAPK14 (mitogen-activated protein kinase 14)
- MAPK3 (mitogen-activated protein kinase 3)
- RBX1 (ring-box 1)
- RNF8 (ring finger protein 8)
- WNT1 (Wnt family member 1)

Further genes annotated to more specific terms (89):
ABRAXAS1, ACER2, ATF2, ATR, ATRIP, ATRX, BABAM1, BABAM2, BATF, BCL3, BLM, BRCA1, BRCC3, BRSK1, CASP2, CCND1, CDKN1A, CHEK2, CLOCK, CLSPN, DONSON, DOT1L, DTL, DTX3L, E2F1,
E2F7, EIF2AK4, EME1, EME2, FANCD2, FOXM1, FOXN3, FZR1, GNB1L, H2AX, HINFP, HIPK2, HUS1, IER3, INTS7, KAT5, MAD2L2, MAP3K20, MBTPS1, MDM2, MRE11, MRNIP, MUS81, MYO6, NBN,
NDRG1, NEK11, NOP53, PARP9, PAXIP1, PIDD1, PLK1, PML, PRKDC, PRPF19, RAD1, RAD17, RAD9A, RAD9B, RFWD3, RHNO1, RINT1, RPL26, RPS27L, RPS6KA6, SDE2, SESN2, STK38, TAOK1, TAOK2,
TAOK3, TFAP4, TICRR, TIMELESS, TIPIN, TIPRL, TOPBP1, TP53BP1, TRIM39, TSNAX, UFL1, UIMC1, USP10, WAC

GO term: signal transduction in response to DNA damage
A cascade of processes induced by the detection of DNA damage within a cell.
Identifier: GO:0042770
Synonyms: DNA damage response, signal transduction; response to DNA damage stimulus by intracellular signaling cascade
Parent terms: is a DNA damage response; is a intracellular signal transduction
Child terms with annotated genes: DNA damage checkpoint signaling (71); DNA damage response, signal transduction by p53 class mediator (23); DNA damage response, signal transduction resulting in transcription (1)
